Organism: Mus musculus
Source: Gene Ontology annotations
Aspect: biological process
Evidence codes: IMP mutant phenotype

Genes annotated directly (2):
- Pax2 (paired box 2): involved in, IMP PMID:17300925
- Six1 (sine oculis-related homeobox 1): involved in, IMP PMID:17300925

Further genes annotated to more specific terms (11):
Gata3 Gdnf Grem1 Hnf1b Hs2st1 Mir216a Mir216b Mir217 Nog Osr1 Wnt9b

GO term: mesonephric tubule formation
The developmental process pertaining to the initial formation of a mesonephric tubule from unspecified parts. A mesonephric tubule is an epithelial tube that is part of the mesonephros.
Identifier: GO:0072172
Parent terms: is a nephron tubule formation; part of mesonephric tubule morphogenesis
Child terms with annotated genes: ureteric bud formation (5); specification of mesonephric tubule identity (1); mesonephric duct formation (5)
